normal growth on gluconate carbon source
Schizosaccharomyces pombe, PomBase single-locus phenotype annotations

A vegetative cell population growth phenotype in which cells grow normally (i.e. indistinguishably from wild type) in a medium containing gluconate as the carbon source.

Identifier: FYPO:0001829
Synonyms: normal cell population growth on gluconate carbon source; normal vegetative cell population growth on gluconate carbon source
Parent terms: is a normal vegetative cell population growth

Genes whose perturbation gives this phenotype (5):
- ght4 (hexose transporter Ght4): ght4delta (deletion, cell growth assay) PMID:10735857
- gsk3 (serine/threonine protein kinase Gsk3): gsk3delta (deletion, cell growth assay) PMID:27604537
- gsk31 (serine/threonine protein kinase Gsk31): gsk31delta (deletion, cell growth assay) PMID:27604537
- ksg1 (serine/threonine protein kinase Ksg1): ksg1-12 (unknown, Not assayed or wild type, cell growth assay) PMID:15611161
- pka1 (cAMP-dependent protein kinase catalytic subunit Pka1): git6-261 (unknown, Not assayed or wild type, cell growth assay) PMID:15611161
